Set: TG(18:0/20:3n6/18:4(6Z,9Z,12Z,15Z))
Species: Homo sapiens
Database: Harmonizome dataset HMDB Metabolites of Enzymes
Link: http://www.hmdb.ca/metabolites/HMDB45175
Set type: metabolite
Association: protein-metabolite associations by manual literature curation
Measurement: association by literature curation

Genes (34):
APOA1, APOA4, APOA5, APOB, APOC3, APOE, CD36, CEL, CES1, CETP, CPT1A, CPT1B, CPT2, DGAT1, DGAT2, LIPA, LIPC, LIPE, LIPF, LIPG, LPL, MGLL, MOGAT1, MOGAT2, MOGAT3,
MTTP, P4HB, PLB1, PNLIP, PNLIPRP1, PNLIPRP2, PNPLA3, PNPLA4, SLC27A1
